Organism: Homo sapiens
Source: DSigDB
Evidence: ChEMBL activity

Targets (1):
- CYP1A2 (cytochrome P450 family 1 subfamily A member 2): AC50 15848.9 nM

Compound: GR 113808
